Set: XRCC4
Species: Homo sapiens
Database: Harmonizome dataset ENCODE Transcription Factor Targets
Description: X-ray repair complementing defective repair in Chinese hamster cells 4. The protein encoded by this gene functions together with DNA ligase IV and the DNA-dependent protein kinase in the repair of DNA double-strand break by non-homologous end joining and the completion of V(D)J recombination events. The non-homologous end-joining pathway is required both for normal development and for suppression of tumors. This gene functionally complements XR-1 Chinese hamster ovary cell mutant, which is impaired in DNA double-strand breaks produced by ionizing radiation and restriction enzymes. Alternative transcription initiation and alternative splicing generates several transcript variants. [provided by RefSeq, Sep 2008] (NCBI Entrez Gene Database, 7518)
Link: http://www.ncbi.nlm.nih.gov/gene/7518
Set type: transcription factor
Association: target gene-transcription factor associations by binding of transcription factor near transcription start site of gene
Measurement: transcription factor DNA-binding by ChIP-seq

Genes (4):
CCDC174, LEMD2, RNU11, WDR74
